Organism: Drosophila melanogaster
Source: Alliance of Genome Resources curated wild-type expression

Genes expressed here (2):
- Tdc2 (Tyrosine decarboxylase 2): (third instar larval stage, in situ reporter) PMID:24752702
- TyrRII (Tyramine receptor II): (third instar larval stage, in situ reporter) PMID:25743690

Structure: larval gnathal neuromere
Any larval neuromere (FBbt:00001912) that is part of some gnathal segment (FBbt:00000011).
Identifier: FBbt:00111045
Parent terms: is a larval neuromere; is a gnathal neuromere; part of larval gnathal segment; part of larval gnathal ganglion
